Disease: Asthenia
Species: Homo sapiens
Database: DisGeNET, all sources
UMLS: C0004093
Class: Sign or Symptom

Score 0.3 or more (1):
IL2

Score 0.1 to 0.3 (3):
- DGUOK (deoxyguanosine kinase)
- MTHFD1 (methylenetetrahydrofolate dehydrogenase, cyclohydrolase and formyltetrahydrofolate synthetase 1)
- NSDHL (NAD(P) dependent 3-beta-hydroxysteroid dehydrogenase NSDHL)

Score below 0.1, mostly text-mined (12):
- GPT (glutamic--pyruvic transaminase)
- FANCC (FA complementation group C)
- GSTT1 (glutathione S-transferase theta 1)
- IFNA1 (interferon alpha 1)
- IFNA13 (interferon alpha 13)
- MOS (MOS proto-oncogene, serine/threonine kinase)
- NDUFS4 (NADH:ubiquinone oxidoreductase subunit S4)
- NT5E (5'-nucleotidase ecto)
- ABCB1 (ATP binding cassette subfamily B member 1)
- PRL (prolactin)
- MAPK8IP3 (mitogen-activated protein kinase 8 interacting protein 3)
- UGT1A1 (UDP glucuronosyltransferase family 1 member A1)
